# MP_ABNORMAL_INTRACELLULAR_ORGANELLE_MORPHOLOGY

Organism: Mus musculus
Source: MSigDB 2026.2.Mm, Mammalian Phenotype Ontology

any anomaly in the structure of the organized components of distincive morphology and function that occur within a cell

Members (949):
1600014C10Rik, 1700052I22Rik, 2500002B13Rik, 2700049A03Rik, 3425401B19Rik, Aars1, Aass, Aatf, Abca12, Abca3, Abcd3, Abcg2, Abcg5, Abl1, Abraxas1, Abraxas2, Acad8, Acadvl, Acbd5, Acp2, Acrbp, Acsm3, Acta1, Actc1, Actl7a,
Actl7b, Actl9, Actmap, Actn2, Actrt3, Ada, Adad2, Adamts20, Adgb, Adgrf5, Adgrg6, Afg3l2, Aga, Agbl4, Agbl5, Agfg1, Agtpbp1, Ak2, Akap13, Akap9, Alpk3, Ank1, Ankrd31, Ano5, Anp32b,
Anxa11, Ap1s2, Ap3b1, Ap3d1, Ap3m2, Ap5z1, Apc, Apoe, Ar, Arcn1, Arhgap1, Arhgap18, Arl2bp, Arrdc5, Arsa, Asah1, Atad5, Ate1, Atg101, Atg5, Atg7, Atl1, Atm, Atp13a2, Atp23,
Atp2c1, Atp5if1, Atp6v0a1, Atp7a, Atpaf1, AU040320, Aurka, Aurkb, Aurkc, Bace2, Bag3, Bbs7, BC004004, Bcar1, Bcl2, Bcl2l13, Bcl2l2, Bcs1l, Bdkrb2, Best1, Bfsp2, Bin1, Birc5, Bloc1s1, Bloc1s2,
Bloc1s3, Bloc1s4, Bloc1s5, Bloc1s6, Bmi1, Borcs5, Borcs6, Borcs7, Bpnt1, Brca1, Brca2, Brd7, Brdt, Brip1, Brk1, Brwd1, Bsn, Btrc, Bub1, Bub1b, Bub3, Bud23, C3, Cacna1a, Cacna1d,
Cacna1s, Cacng2, Cadm1, Calr, Camk2a, Camk2d, Camsap1, Camsap3, Cap2, Capn3, Casq1, Casq2, Casz1, Cav1, Cav2, Cbl, Cbs, Cby1, Ccdc136, Ccdc146, Ccdc157, Ccdc159, Ccdc178, Ccdc181, Ccdc183,
Ccdc28a, Ccdc34, Ccdc38, Ccdc42, Ccdc62, Ccdc87, Ccer1, Ccin, Ccn2, Ccp110, Ccpg1, Cd44, Cdc14a, Cdc20, Cdc25a, Cdc42, Cdca8, Cdh2, Cdk1, Cdk5rap1, Cdk5rap2, Cdkn1a, Cdx2, Cenpa, Cenpc1,
Cep131, Cep135, Cep152, Cep250, Cep290, Cep55, Cep57, Cep63, Cep70, Cep72, Cep78, Cers3, Cert1, Cetn1, Cfap119, Cfap206, Cfap43, Cfap44, Cfap61, Cfap65, Cfap69, Cfap70, Cfap91, Cfl2, Chaf1a,
Chchd10, Chchd2, Chd4, Chdh, Chek1, Chek2, Chmp2b, Chmp5, Chordc1, Cisd2, Cisd3, Cited2, Clcn3, Clcn7, Cln3, Clpp, Clta, Cltb, Cluh, Cmpk2, Cmtm3, Cmya5, Cobl, Coil, Col12a1,
Col13a1, Col1a1, Col6a3, Col8a2, Copg1, Coq7, Coro7, Cox14, Cpap, Cryba1, Csnk2a2, Csrp3, Cst6, Cstf2t, Ct55, Ctc1, Ctf1, Ctnnal1, Ctnnd1, Ctns, Ctsa, Ctsl, Cttnbp2, Cul3, Cxadr,
Cylc1, Cyp11a1, Cyp19a1, Cyp4f39, Daam1, Dap3, Daxx, Dcaf17, Dclre1a, Dct, Dcun1d1, Ddx11, Des, Deup1, Dgat2, Dguok, Dhtkd1, Dido1, Dkc1, Dlec1, Dmd, Dmpk, Dna2, Dnaaf3, Dnah17,
Dnah2, Dnah8, Dnajb4, Dnajb9, Dnajc11, Dnajc6, Dnase1l2, Dnm1, Dnm1l, Dnm2, Dock7, Dot1l, Dpcd, Dpy19l2, Dst, Dtnbp1, Dym, Dync2i2, Dynlt2b, Ecsit, Eda, Edn3, Egfr, Ehd1, Elmod3,
Elovl1, Elovl3, Elovl4, Emb, Emg1, Epas1, Epb41l5, Epg5, Eps15l1, Erc2, Ercc1, Ercc4, Ercc6l, Erp44, Espl1, Esr2, Esrra, Esrrg, Ewsr1, Fads2, Fah, Fam170a, Fam209, Fam50b, Fan1,
Fanca, Fancc, Fancf, Fbxl4, Fbxo24, Fcer1g, Fdxr, Fen1, Fgf22, Fgf7, Fgfr2, Fhl5, Fig4, Fkbp10, Flnc, Fmr1, Foxn1, Fshr, Fsip1, Fstl1, Fuca1, Fus, Fxn, Fyco1, Fzr1,
Gaa, Gadd45a, Galnt3, Galntl5, Garin1a, Garin1b, Garin3, Gata1, Gata3, Gba2, Gdap1, Gdi1, Gfer, Ggnbp1, Ggnbp2, Ghitm, Glmp, Glrx3, Gmcl1, Gmnn, Gmppa, Gnptab, Golga2, Golga3, Gopc,
Gorasp1, Gorasp2, Gpr143, Gpsm2, Gpx4, Gpx5, Grid2, Grn, Gstz1, Gt(ROSA)26Sor, Gusb, Gyg1, H1f7, H3f3b, Hacd2, Hadh, Hadha, Hat1, Hdac2, Hdac8, Hells, Henmt1, Herc2, Hexb, Hexim1,
Hey2, Hgsnat, Hint2, Hipk4, Hmgcl, Hook1, Hormad1, Hoxa11os, Hprt1, Hps1, Hps3, Hps4, Hps5, Hsd11b1, Hspa5, Hspb7, Hspb8, Hspd1, Htra2, Htt, Hus1, Ica1l, Ido1, Idua, Ighmbp2,
Igsf21, Immt, Ing2, Ins2, Iqcg, Iqch, Iqcn, Iqgap2, Itga2b, Itpa, Izumo3, Jam3, Jph1, Kalrn, Kat6a, Kat8, Katnal2, Katnb1, Kcnd3, Kcnj6, Kdm3a, Kif1a, Kif1b, Kif20b, Kif22,
Kif5b, Kit, Klc2, Klf14, Klhl31, Klhl40, Kmt2e, Krt17, Krt8, Kxd1, Lactb, Lamp2, Lamp3, Lamtor1, Lancl1, Laptm4b, Lats1, Lats2, Lbr, Ldb3, Ldhb, Lef1, Lemd3, Lep, Lgmn,
Lhx4, Limk1, Liph, Litaf, Lman1, Lmna, Lmnb1, Lmod1, Lmod2, Lmod3, Lonp1, Lrguk, Lrrc46, Lrrk2, Lrrtm1, Lyset, Lyst, Lztfl1, M1ap, Mad1l1, Mad2l1, Mad2l1bp, Madd, Magi2, Man2b1,
Map1a, Map6, Map9, Mapt, Mbd1, Mc1r, Mcm2, Mcm4, Mcm8, Mcm9, Mcph1, Mcrip1, Mecp2, Mecr, Med30, Mettl15, Mettl3, Mff, Mfn1, Mfn2, Mfsd14a, Mfsd6l, Mfsd8, Mgme1, Mical1,
Micu1, Micu2, Mir208a, Mir503hg, Mitf, Mkrn2, Mmut, Mns1, Morn2, Mpig6b, Mpv17, Mrpl22, Mrpl3, Mrpl44, Mrps12, Mrps18c, Mrps22, Mrps34, Mrs2, Mrtfa, Mss51, mt-Nd6, mt-Rnr2, mt-Tl1, Mterf2,
Mtfmt, Mtm1, Mtmr14, Mto1, Muc2, Mybpc1, Mybpc3, Myh11, Myh6, Myh9, Myl2, Myl7, Mymx, Myo18a, Myo5a, Mypn, Nabp2, Naglu, Nbea, Nbeal2, Nckipsd, Ncoa2, Ncoa3, Ncoa5, Ncoa7,
Ndst1, Ndufa13, Ndufs4, Ndufs6, Neat1, Neb, Nebl, Nectin2, Nedd4, Neil2, Nek7, Nepro, Neu1, Nin, Nipal4, Nipbl, Nlrp5, Noa1, Noc3l, Nos3, Npc1, Npc2, Npl, Nppb, Nptn,
Nrf1, Nsmce2, Nup210l, Obscn, Oca2, Odf2, Oga, Oma1, Ooep, Opa1, Opa3, Orai1, Osbp2, Ostm1, Ostn, Otof, P2rx2, P4ha1, Pacsin1, Pafah1b1, Pah, Pak2, Parl, Parp11, Pax8,
Pcdh17, Pclo, Pcsk4, Pdcl2, Pdlim5, Pds5b, Pdss2, Pelo, Pex1, Pex11a, Pex11b, Pex13, Pfn1, Pfn2, Pfn3, Pfn4, Pgam5, Pibf1, Pick1, Pif1, Pik3c2a, Pik3cg, Pik3r2, Pink1, Pinx1,
Pisd, Piwil1, Pknox2, Pkp2, Pla2g3, Pla2g6, Pld6, Plekhm1, Plk1, Plk3, Plod3, Plp2, Plpp7, Pmel, Pml, Pms2, Pnpla1, Pnpla2, Poc1b, Pold3, Polg, Polg2, Polr1b, Pot1a, Pou1f1,
Pou4f3, Ppa1, Ppara, Pparg, Ppargc1a, Ppargc1b, Ppp1cc, Ppp2r5c, Pptc7, Prickle1, Prickle3, Prkg1, Prkn, Prm2, Prnd, Prss54, Prss55, Ptcd1, Ptcd2, Pten, Ptgs2, Pthlh, Ptpn11, Pus1, Pvalb,
Qprt, Qrich2, R3hdml, Rab10, Rab18, Rab27a, Rab27b, Rab29, Rab38, Rab7, Rab8a, Rabggta, Rad21l, Rad54l, Rae1, Ranbp2, Rangrf, Rapgef4, Rarg, Rb1, Rbm19, Rbm20, Rcn3, Recql, Reep1,
Rfx2, Rgn, Rhbdd1, Rhbdf2, Rhoq, Rhot1, Rimbp3, Ripk4, Rnaseh1, Rnf43, Rock2, Rpl38, Rtel1, Rtn3, Rxrb, Ryr1, Ryr2, Sass6, Scd2, Sec16a, Sec23ip, Septin12, Septin4, Serac1, Sesn2,
Setx, Sftpb, Sftpc, Sftpd, Sgms1, Sgo1, Sgsh, Sh3pxd2b, Shc1, Sidt2, Sik3, Sirt1, Sirt2, Slc13a5, Slc17a6, Slc17a7, Slc17a8, Slc18a2, Slc1a4, Slc24a5, Slc25a46, Slc25a48, Slc26a8, Slc30a3, Slc35d3,
Slc4a1, Slc7a11, Slc8a1, Slc9a8, Slirp, Slx4, Smap2, Smarcd3, Smcr8, Snap29, Snap91, Snph, Sod1, Sod2, Sort1, Sox10, Sox17, Sox30, Spaca1, Spag16, Spag17, Spag4, Spag6l, Spart, Spast,
Spata3, Spata46, Spdya, Spef2, Spem2, Spesp1, Spg11, Spi1, Spmap2, Sprtn, Srl, Ssh2, Ssmem1, Stac3, Stag1, Stim1, Stmn2, Ston2, Stra6, Stub1, Stx1a, Stx1b, Styx, Styxl1, Styxl2,
Sucla2, Sumo1, Sun3, Sun5, Swsap1, Syde1, Syn2, Syne2, Synm, Sypl1, Sypl2, Taf4b, Taldo1, Tardbp, Tbc1d20, Tbc1d21, Tbpl1, Tcap, Tdp2, Tdrd1, Tdrd5, Tecrl, Ten1, Tent5c, Tent5d,
Terc, Tert, Tex44, Tex46, Tex50, Tfam, Tgfbi, Them4, Them5, Timm8a1, Tinf2, Tk2, Tle6, Tlr2, Tm9sf5, Tmc7, Tmed10, Tmem106b, Tmem135, Tmem163, Tmem232, Tmem38b, Tmem67, Tmem70, Tmf1,
Tmod1, Tmprss12, Tnni3, Tnnt2, Tnp1, Tnp2, Tnr, Top1mt, Top3b, Topors, Tor1a, Tor1aip1, Tpcn2, Tpp1, Tppp2, Tpx2, Trap1, Trappc6a, Trdn, Trim24, Trim54, Trip11, Trp53, Trp53bp1, Trp53inp1,
Trp63, Trp73, Tssk3, Ttn, Ttyh1, Tulp2, Twnk, Tyk2, Tyr, Tysnd1, Ube2b, Ube2j1, Ubiad1, Ulk1, Umod, Unc13a, Uso1, Usp44, Uvrag, Vac14, Vcl, Vcp, Vcpip1, Vdac3, Vegfa,
Vps13a, Vps13b, Vps33a, Vps35, Vps54, Washc4, Wdr1, Wdr81, Wfdc2, Whamm, Xirp1, Yif1b, Zdhhc16, Zdhhc21, Zfp385a, Zfp516, Zfp628, Zfp750, Zfpm1, Zfy2, Zfyve26, Zmpste24, Zpbp, Zpr1

Exact source: MP:0014239
